Organism: Danio rerio
Source: ZFIN single-gene phenotypes, by affected structure or process
Aspect: biological process

Genes whose perturbation gives this phenotype (19):
- unm_t31109: (quality) unm_t31109<t31109> (TU) ZDB-PUB-060606-1
- unm_t31304: (quality) unm_t31304<t31304> (TU) ZDB-PUB-060606-1
- unm_t31202: (quality) unm_t31202<t31202> (TU) ZDB-PUB-060606-1
- unm_t30996: (quality) unm_t30996<t30996> (TU) ZDB-PUB-060606-1
- unm_t31203: (quality) unm_t31203<t31203> (TU) ZDB-PUB-060606-1
- unm_t30994: (quality) unm_t30994<t30994> (TU) ZDB-PUB-060606-1
- unm_t31075: (quality) unm_t31075<t31075> (TU) ZDB-PUB-060606-1
- unm_t31442: (quality) unm_t31442<t31442> (TU) ZDB-PUB-060606-1
- unm_t30997: (quality) unm_t30997<t30997> (TU) ZDB-PUB-060606-1
- unm_t31305: (quality) unm_t31305<t31305> (TU) ZDB-PUB-060606-1
- foxi3a (forkhead box I3a): (disrupted) WT + MO2-foxi3a ZDB-PUB-060906-21
- unm_t30995: (quality) unm_t30995<t30995> (TU) ZDB-PUB-060606-1
- unm_t31076: (quality) unm_t31076<t31076> (TU) ZDB-PUB-060606-1
- unm_t31201: (quality) unm_t31201<t31201> (TU) ZDB-PUB-060606-1
- unm_t31077: (quality) unm_t31077<t31077> (TU) ZDB-PUB-060606-1
- unm_t31444: (quality) unm_t31444<t31444> (TU) ZDB-PUB-060606-1
- unm_t30993: (quality) unm_t30993<t30993> (TU) ZDB-PUB-060606-1
- unm_t31493: (quality) unm_t31493<t31493> (TU) ZDB-PUB-060606-1
- unm_t31443: (quality) unm_t31443<t31443> (TU) ZDB-PUB-060606-1

Further genes annotated to more specific terms (19):
- hdac3 (histone deacetylase 3)
- capn12 (calpain 12)
- ndrg2 (NDRG family member 2)
- pcdh15a (protocadherin-related 15a)
- cacna1da (calcium voltage-gated channel subunit alpha1 Da)
- foxi3b (forkhead box I3b)
- insm1a (INSM transcriptional repressor 1a)
- slc17a8 (solute carrier family 17 member 8)
- s1pr2 (sphingosine-1-phosphate receptor 2)
- cdh23 (cadherin related 23)
- atp1b1a (ATPase Na+/K+ transporting subunit beta 1a)
- bmp7a (bone morphogenetic protein 7a)
- myo7aa (myosin VIIAa)
- ncoa3 (nuclear receptor coactivator 3)
- emx2 (empty spiracles homeobox 2)
- mib1 (MIB E3 ubiquitin protein ligase 1)
- prnprs3 (prion protein, related sequence 3)
- itga8 (integrin subunit alpha 8)
- pho (phoenix)

Phenotype: epidermal cell differentiation
The process in which a relatively unspecialized cell acquires specialized features of an epidermal cell, any of the cells making up the epidermis.
Identifier: GO:0009913
Parent terms: is a epithelial cell differentiation; part of epidermis development
Child terms with annotated genes: epidermal cell fate specification (4); keratinocyte differentiation (2); hair cell differentiation (15)
